Organism: Xenopus laevis
Source: Alliance of Genome Resources disease annotations
Evidence codes: IEA electronic annotation

Associated genes (3):
- cask.L (calcium/calmodulin-dependent serine protein kinase (MAGUK family) L homeolog): implicated via orthology, IEA based on CASK (Hsa)
- cask.S (calcium/calmodulin-dependent serine protein kinase (MAGUK family) S homeolog): implicated via orthology, IEA based on CASK (Hsa)
- med12.L (mediator complex subunit 12 L homeolog): implicated via orthology, IEA based on MED12 (Hsa)

Disease: FG syndrome
A syndrome characterized by retardation, hyperactivity, hypotonia, broad thumbs, big first toes and a characteristic facial appearance including macrocephaly and has an X-linked recessive inheritance pattern.
Identifier: DOID:14711
Synonyms: FGS; Keller syndrome; OKS; Opitz-Kaveggia syndrome
Parent terms: is a X-linked recessive disease; is a imperforate anus; is a syndrome; is a Constipation; is a Agenesis of Corpus Callosum; is a Muscle Hypotonia; is a X-Linked Intellectual Developmental Disorders
